Organism: Canis lupus familiaris
Source: Gene Ontology annotations
Aspect: molecular function
Evidence codes: IBA biological aspect of ancestor; IEA electronic annotation

Genes annotated directly (2):
- A0A8I3NXQ5: enables, IBA
- GADL1 (glutamate decarboxylase like 1): enables, IEA; IBA

Genes annotated directly: enables, IEA (10):
- ACMSD (aminocarboxymuconate semialdehyde decarboxylase)
- COQ4 (coenzyme Q4)
- CSAD (cysteine sulfinic acid decarboxylase)
- DDC (dopa decarboxylase)
- GAD1 (glutamate decarboxylase 1)
- GAD2 (glutamate decarboxylase 2)
- HDC (histidine decarboxylase)
- LOC483960 (glutamate decarboxylase 1-like)
- MVD (mevalonate diphosphate decarboxylase)
- URAD (ureidoimidazoline (2-oxo-4-hydroxy-4-carboxy-5-) decarboxylase)

Further genes annotated to more specific terms (18):
PCK2, AZIN1, GGCX, ECHDC1, MLYCD, PAICS, ODC1, AMD1, UXS1, FAHD1, PCK1, ACOD1, DDT, PPCDC, PISD, GOT1, UMPS, UROD

GO term: carboxy-lyase activity
Catalysis of the nonhydrolytic addition or removal of a carboxyl group to or from a compound.
Identifier: GO:0016831
Synonyms: decarboxylase activity
Parent terms: is a carbon-carbon lyase activity
Child terms with annotated genes: aminocarboxymuconate-semialdehyde decarboxylase activity (1); adenosylmethionine decarboxylase activity (1); aromatic-L-amino-acid decarboxylase activity (1); diphosphomevalonate decarboxylase activity (1); glutamate decarboxylase activity (3); histidine decarboxylase activity (1); methyl/ethyl malonyl-CoA decarboxylase activity (2); ornithine decarboxylase activity (2); orotidine-5'-phosphate decarboxylase activity (1); phosphatidylserine decarboxylase activity (2); phosphoenolpyruvate carboxykinase activity (2); phosphopantothenoylcysteine decarboxylase activity (1); phosphoribosylaminoimidazole carboxylase activity (1); sulfinoalanine decarboxylase activity (1); uroporphyrinogen decarboxylase activity (1); gamma-glutamyl carboxylase activity (1); oxaloacetate decarboxylase activity (1); D-dopachrome decarboxylase activity (1); aconitate decarboxylase activity (1); UDP-glucuronate decarboxylase activity (1); malonyl-CoA decarboxylase activity (1); 2-oxo-4-hydroxy-4-carboxy-5-ureidoimidazoline decarboxylase activity (1); 4-hydroxy-3-methoxy-5-polyprenylbenzoate decarboxylase activity (1)
